Organism: Candida albicans SC5314
Source: Gene Ontology annotations
Aspect: biological process
Evidence codes: IBA biological aspect of ancestor

Genes annotated directly (1):
- CAALFM_C209510CA (Ca(2+)-binding ATP:ADP antiporter): involved in, IBA

Further genes annotated to more specific terms (1):
- PET9 (ADP/ATP carrier protein)

GO term: ATP transport
The directed movement of ATP, adenosine triphosphate, into, out of or within a cell, or between cells, by means of some agent such as a transporter or pore.
Identifier: GO:0015867
Parent terms: is a purine ribonucleotide transport; is a adenine nucleotide transport
Child terms with annotated genes: mitochondrial ATP transmembrane transport (1)
